Organism: Rattus norvegicus
Source: miEAA, GO Annotations indirect mature

microRNAs (28):
- rno-let-7d-3p
- rno-miR-128-3p
- rno-miR-133a-3p
- rno-miR-133b-3p
- rno-miR-140-3p
- rno-miR-146a-5p
- rno-miR-17-5p
- rno-miR-181a-5p
- rno-miR-181b-5p
- rno-miR-195-5p
- rno-miR-23a-3p
- rno-miR-23b-3p
- rno-miR-24-3p
- rno-miR-290
- rno-miR-292-5p
- rno-miR-298-5p
- rno-miR-29a-3p
- rno-miR-29b-3p
- rno-miR-29c-3p
- rno-miR-30a-5p
- rno-miR-30e-5p
- rno-miR-324-5p
- rno-miR-328a-3p
- rno-miR-34a-5p
- rno-miR-382-5p
- rno-miR-497-5p
- rno-miR-500-3p
- rno-miR-98-5p

microRNA set: presynapse (GO:0098793)
